# NR2F6 (nuclear receptor subfamily 2 group F member 6) (part 3 of 5)

Organism: Homo sapiens
Source: GTRD 20.06
Method: at least one ChIP-seq meta-cluster of the factor in the promoter, -1000 to +100 bp from the transcription start site

Bound genes, continued:
ENSG00000272752, ENSG00000272762, ENSG00000272772, ENSG00000272822, ENSG00000272888, ENSG00000272894, ENSG00000272896, ENSG00000272916, ENSG00000272921, ENSG00000272931, ENSG00000272933, ENSG00000272967, ENSG00000272994, ENSG00000273015, ENSG00000273047, ENSG00000273049, ENSG00000273066, ENSG00000273084, ENSG00000273106, ENSG00000273154, ENSG00000273155, ENSG00000273171, ENSG00000273179, ENSG00000273184, ENSG00000273217,
ENSG00000273259, ENSG00000273269, ENSG00000273270, ENSG00000273272, ENSG00000273299, ENSG00000273345, ENSG00000273432, ENSG00000273571, ENSG00000273596, ENSG00000273654, ENSG00000273674, ENSG00000273701, ENSG00000273720, ENSG00000273724, ENSG00000273998, ENSG00000274154, ENSG00000274259, ENSG00000274265, ENSG00000274269, ENSG00000274322, ENSG00000274430, ENSG00000274562, ENSG00000274605, ENSG00000274760, ENSG00000274823,
ENSG00000274874, ENSG00000274922, ENSG00000275161, ENSG00000275198, ENSG00000275294, ENSG00000275395, ENSG00000275406, ENSG00000275437, ENSG00000275613, ENSG00000275634, ENSG00000275646, ENSG00000275674, ENSG00000275688, ENSG00000275875, ENSG00000275944, ENSG00000275981, ENSG00000276116, ENSG00000276386, ENSG00000276470, ENSG00000276490, ENSG00000276784, ENSG00000276805, ENSG00000276892, ENSG00000277072, ENSG00000277108,
ENSG00000277112, ENSG00000277269, ENSG00000277460, ENSG00000277527, ENSG00000277602, ENSG00000277653, ENSG00000277755, ENSG00000277782, ENSG00000277809, ENSG00000277830, ENSG00000277967, ENSG00000277971, ENSG00000278013, ENSG00000278050, ENSG00000278144, ENSG00000278400, ENSG00000278498, ENSG00000278922, ENSG00000278928, ENSG00000278951, ENSG00000278952, ENSG00000278953, ENSG00000278954, ENSG00000278998, ENSG00000279005,
ENSG00000279021, ENSG00000279063, ENSG00000279068, ENSG00000279069, ENSG00000279114, ENSG00000279126, ENSG00000279140, ENSG00000279164, ENSG00000279174, ENSG00000279212, ENSG00000279221, ENSG00000279259, ENSG00000279268, ENSG00000279289, ENSG00000279306, ENSG00000279320, ENSG00000279322, ENSG00000279337, ENSG00000279362, ENSG00000279407, ENSG00000279409, ENSG00000279423, ENSG00000279428, ENSG00000279446, ENSG00000279488,
ENSG00000279491, ENSG00000279546, ENSG00000279584, ENSG00000279590, ENSG00000279591, ENSG00000279613, ENSG00000279650, ENSG00000279663, ENSG00000279673, ENSG00000279689, ENSG00000279692, ENSG00000279708, ENSG00000279744, ENSG00000279753, ENSG00000279794, ENSG00000279799, ENSG00000279852, ENSG00000279859, ENSG00000279879, ENSG00000279886, ENSG00000279901, ENSG00000279930, ENSG00000279959, ENSG00000280017, ENSG00000280022,
ENSG00000280028, ENSG00000280040, ENSG00000280053, ENSG00000280057, ENSG00000280129, ENSG00000280137, ENSG00000280139, ENSG00000280151, ENSG00000280152, ENSG00000280160, ENSG00000280161, ENSG00000280163, ENSG00000280178, ENSG00000280186, ENSG00000280187, ENSG00000280211, ENSG00000280247, ENSG00000280277, ENSG00000280302, ENSG00000280303, ENSG00000280308, ENSG00000280311, ENSG00000280326, ENSG00000280331, ENSG00000280357,
ENSG00000280362, ENSG00000280367, ENSG00000280403, ENSG00000280419, ENSG00000280426, ENSG00000280440, ENSG00000280603, ENSG00000280671, ENSG00000280734, ENSG00000280852, ENSG00000280890, ENSG00000280893, ENSG00000280987, ENSG00000281010, ENSG00000281126, ENSG00000281162, ENSG00000281311, ENSG00000281348, ENSG00000281490, ENSG00000281501, ENSG00000281808, ENSG00000281938, ENSG00000282024, ENSG00000282381, ENSG00000282527,
ENSG00000282682, ENSG00000282804, ENSG00000282827, ENSG00000282836, ENSG00000282950, ENSG00000283142, ENSG00000283147, ENSG00000283179, ENSG00000283189, ENSG00000283196, ENSG00000283208, ENSG00000283224, ENSG00000283234, ENSG00000283263, ENSG00000283299, ENSG00000283352, ENSG00000283515, ENSG00000283528, ENSG00000283549, ENSG00000283563, ENSG00000283580, ENSG00000283586, ENSG00000283590, ENSG00000283619, ENSG00000283620,
ENSG00000283679, ENTPD1-AS1, ENTPD3-AS1, ENTPD5, ENTPD6, ENTPD7, ENTPD8, ENTR1, ENTREP3, EOLA1, EOLA1-DT, EOLA2, EOLA2-DT, EP300-AS1, EP400, EP400P1, EPAS1, EPB41L1, EPB41L2, EPB41L4A, EPB41L4B, EPB41L5, EPB42, EPC1, EPC1-AS1,
EPCAM, EPCIP-AS1, EPG5, EPHA1, EPHA2, EPHB1, EPHB4, EPHX1, EPHX2, EPM2A, EPM2A-DT, EPN1, EPN2-AS1, EPO, EPOR, EPPIN, EPRS1, EPS15, EPS15-AS1, EPS15L1, EPS8, EPS8L1, EPS8L2, EPS8L3, ERAP2,
ERBB2, ERBB3, ERC1, ERCC1, ERCC5, ERCC6, ERCC6L2, ERCC6L2-AS1, ERF, ERG28, ERGIC1, ERGIC3, ERH, ERI1, ERI2, ERI3, ERICH1, ERLEC1, ERLIN2, ERLN, ERMAP, ERMARD, ERMP1, ERN1, ERN2,
ERO1B, ERRFI1, ERVE-5, ERVFRD-1, ESAM, ESAM-AS1, ESCO1, ESCO2, ESF1, ESPL1, ESPN, ESPNL, ESRP2, ESRRA, ESYT1, ESYT2, ESYT3, ETF1, ETFA, ETFB, ETFRF1, ETHE1, ETNK2, ETS2, ETV2,
ETV4, ETV5, ETV6, EVA1A, EVA1A-AS, EVI5, EVL, EVPLL, EWSR1, EXD1, EXD2, EXD3, EXO5, EXOC2, EXOC3L1, EXOC3L2, EXOC3L4, EXOC4, EXOC6, EXOC7, EXOG, EXOSC2, EXOSC3, EXOSC4, EXOSC5,
EXOSC6, EXOSC7, EXOSC8, EXOSC8P1, EXOSC9, EXPH5, EXT1, EXT2, EXTL1, EXTL2, EXTL3, EXTL3-AS1, EYA3, EYS, EZH1, EZR, EZR-AS1, F10, F11, F12, F2, F2R, F2RL1, F2RL3, F5,
F7, FAABTP, FAAH, FAAP100, FAAP20, FAAP24, FABP1, FABP3, FABP5, FABP5P3, FABP5P5, FADS1, FADS6, FAF1, FAF2, FAH, FAHD1, FAHD2A, FAM107B, FAM110A, FAM110C, FAM114A2, FAM117A, FAM120A, FAM120AOS,
FAM124B, FAM133B, FAM135A, FAM135B, FAM13A, FAM149A, FAM149B1, FAM161B, FAM162A, FAM168B, FAM169A, FAM174B, FAM174C, FAM178B, FAM184A, FAM185A, FAM186A, FAM187A, FAM187B2P, FAM193B, FAM20A, FAM20C, FAM216A, FAM21EP, FAM220A,
FAM222A, FAM227B, FAM228B, FAM229B, FAM27C, FAM3A, FAM3B, FAM3C, FAM43A, FAM43B, FAM47E, FAM47E-STBD1, FAM53B, FAM66C, FAM76A, FAM78A, FAM86B1, FAM86B3P, FAM86C1P, FAM86C2P, FAM86FP, FAM86HP, FAM86JP, FAM8A1, FAM91A1,
FAM99B, FAN1, FANCA, FANCB, FANCD2, FANCE, FANCI, FANK1, FAR2P3, FARP2, FARSA, FASN, FASTKD1, FASTKD2, FASTKD3, FASTKD4, FASTKD5, FAT3, FAU, FAXC, FAXDC2, FBF1, FBH1, FBL, FBLIM1,
FBLL1, FBLN1, FBLN7, FBN3, FBP1, FBRS, FBXL12, FBXL13, FBXL14, FBXL15, FBXL16, FBXL17, FBXL19, FBXL4, FBXL5, FBXL6, FBXO15, FBXO17, FBXO2, FBXO21, FBXO22, FBXO24, FBXO25, FBXO28, FBXO30,
FBXO31, FBXO33, FBXO34, FBXO34-AS1, FBXO36, FBXO38, FBXO4, FBXO41, FBXO42, FBXO43, FBXO44, FBXO45, FBXO46, FBXO48, FBXO6, FBXO7, FBXW4, FBXW5, FBXW7, FBXW8, FCF1, FCGR2A, FCGRT, FCHO1, FCHO2,
FCHSD2, FCRLA, FCRLB, FCSK, FDFT1, FDPS, FDX1, FDX2, FDXACB1, FDXR, FECH, FEM1B, FER, FER1L4, FERMT1, FERMT2, FERMT3, FES, FFAR2, FGA, FGD2, FGD4, FGD5-AS1, FGF13, FGF14-AS2,
FGF14-IT1, FGFBP2, FGFR1, FGFR2, FGFR3, FGFR3P6, FGFR4, FGG, FGGY, FGL1, FHAD1, FHIP1A, FHIT, FHL1P1, FHL2, FHL3, FIBP, FIGNL2-DT, FILIP1L, FIS1, FITM1, FITM2, FIZ1, FKBP14, FKBP15,
FKBP1A, FKBP1B, FKBP2, FKBP4, FKBP5, FKBP8, FKBP9, FKBPL, FKTN, FKTN-AS1, FLACC1, FLAD1, FLCN, FLII, FLJ33534, FLJ38576, FLNA, FLNB, FLOT1, FLOT2, FLT3LG, FLVCR2, FMC1, FMNL1, FMNL2,
FMNL3, FMO5, FN1, FN3K, FNBP1, FNBP4, FNDC10, FNDC11, FNDC3A, FNDC3B, FNIP1, FNIP2, FNTA, FO704657.1, FOCAD, FOCAD-AS1, FOS, FOSB, FOSL1, FOSL2, FOXA1, FOXA2, FOXA3, FOXD1, FOXJ3,
FOXK2, FOXN2, FOXN3, FOXN3-AS1, FOXN4, FOXO1, FOXO3, FOXO4, FOXP1, FOXP2, FOXP4, FOXP4-AS1, FOXQ1, FOXRED1, FPR1, FRA10AC1, FRAT1, FRAT2, FREM1, FRG1, FRG1-DT, FRG1BP, FRG1CP, FRG1HP, FRK,
FRMD1, FRMD6, FRS2, FRS3, FSAF1, FSCN1, FSD1, FSD1L, FSIP2, FST, FSTL3, FTCD, FTCDNL1, FTH1, FTL, FTO, FTSJ3, FUBP1, FUBP3, FUCA2, FUNDC1, FUOM, FUS, FUT5, FUT6,
FUT8, FUZ, FXN, FXR1, FXR2, FXYD1, FXYD2, FYCO1, FYN, FZD3, FZD5, FZD9, FZR1, G2E3, G3BP1, G6PC1, G6PC3, G6PD, GAA, GAB1, GAB3, GABARAP, GABARAPL1, GABBR2, GABPA,
GABRA2, GABRE, GADD45A, GADD45B, GAL3ST1, GAL3ST4, GALE, GALK1, GALK2, GALM, GALNS, GALNT10, GALNT11, GALNT12, GALNT17, GALNT2, GALNT4, GALNT9, GALT, GAMT, GAN, GANAB, GANC, GAPVD1, GAREM2,
GARIN1B, GARIN5A, GARNL3, GARRE1, GARS1, GART, GAS2, GAS2L1, GAS2L3, GAS7, GAS8-AS1, GASK1B, GASK1B-AS1, GATA2, GATA4, GATA5, GATA6, GATA6-AS1, GATAD1, GATAD2A, GATAD2B, GATD1, GATD1-DT, GATD3, GBA1,
GBA2, GBX2, GBX2-AS1, GCA, GCAT, GCC2, GCC2-AS1, GCDH, GCFC2, GCGR, GCH1, GCHFR, GCK, GCKR, GCLC, GCN1, GCNT2, GCNT3, GCSAML, GDAP1, GDF15, GDF9, GDI2, GDPD1, GDPGP1,
GEMIN4, GEMIN5, GEMIN6, GEMIN7, GEMIN8, GEN1, GET1, GET3, GET4, GFAP, GFER, GFI1, GFI1B, GFM1, GFM2, GFOD3P, GFRA3, GFUS, GGA2, GGA3, GGACT, GGCTP1, GGCX, GGH, GGNBP2,
GGPS1, GGT1, GGT5, GGT7, GHDC, GHR, GHRL, GID4, GID8, GIGYF2, GIHCG, GIN1, GINM1, GINS1, GINS3, GIPC1, GIPC2, GIPR, GIT1, GJB1, GJC2, GK, GK5, GKAP1, GLB1,
GLB1L, GLDC, GLG1, GLI1, GLIPR1L1, GLIS2, GLIS2-AS1, GLMP, GLO1, GLOD4, GLP2R, GLRA1, GLRX, GLRX2, GLRX3, GLRX5, GLS, GLT8D1, GLTC1, GLTPD2, GLUD1, GLUD1P2, GLUD1P3, GLUL, GLYATL1,
GLYCTK, GLYR1, GM2A, GMDS, GMDS-DT, GMEB2, GMFB, GMNN, GMPS, GNA11, GNA15-DT, GNAI2, GNAI3, GNAL, GNAQ, GNAS, GNB1, GNB1L, GNB2, GNE, GNG4, GNG5, GNL1, GNL3, GNPAT,
GNPDA2, GNPNAT1, GNPTG, GNRHR2, GNS, GOLGA1, GOLGA2, GOLGA3, GOLGA4, GOLGA5, GOLGA6A, GOLGA6L7, GOLGA7B, GOLGA7B-DT, GOLGA8A, GOLGA8B, GOLM2, GOLPH3, GOLPH3L, GOLT1A, GOLT1B, GON4L, GOPC, GORASP1, GORASP2,
GOSR1, GOT1, GOT1-DT, GOT2, GPALPP1, GPANK1, GPAT3, GPAT4, GPATCH3, GPATCH4, GPATCH8, GPBP1L1, GPC1, GPC3, GPCPD1, GPD1, GPD1L, GPER1, GPHN, GPHRA, GPHRB, GPI, GPN1, GPN3, GPNMB,
GPR107, GPR108, GPR137, GPR156, GPR158, GPR160, GPR17, GPR19, GPR199P, GPR3, GPR35, GPR37L1, GPR39, GPR6, GPR61, GPRC5B, GPRC5C, GPRC5D-AS1, GPRIN2, GPS1, GPS2, GPSM1, GPSM2, GPT, GPT2,
GPX1, GPX2, GPX3, GPX4, GPX5, GRAMD1A, GRAMD1C, GRAMD2B, GRAMD4, GRAP2, GRASLND, GRB2, GRB7, GREB1, GRHL3, GRHPR, GRIA2, GRIFIN, GRIK1-AS3, GRIN2A, GRIN2C, GRIN3B, GRINA, GRK1, GRK2,
GRK4, GRK6, GRM1, GRM2, GRN, GRPEL1, GRSF1, GS1-204I12.4, GSDMA, GSDMB, GSDMD, GSDME, GSE1, GSK3A, GSN, GSPT1, GSR, GSS, GSTA4, GSTCD, GSTK1, GSTM4, GSTO1, GSTO2, GSX1,
GTF2A1, GTF2A1-AS1, GTF2A2, GTF2B, GTF2E1, GTF2E2, GTF2H1, GTF2H2C, GTF2H3, GTF2H4, GTF2H5, GTF2I, GTF2IP12, GTF2IP4, GTF2IRD1, GTF2IRD1P1, GTF3A, GTF3C1, GTF3C2, GTF3C3, GTF3C5, GTF3C6, GTPBP2, GTPBP3, GTPBP4,
GTPBP8, GTSF1, GUCA1A, GUCD1, GUK1, GUSB, GUSBP1, GUSBP11, GUSBP2, GUSBP5, GVQW3, GXYLT1, GXYLT2, GYG1, GYG2, GYPA, GYPB, GYPE, GYS1, GZF1, H1-10, H1-4, H1-9P, H2AC11, H2AC17,
H2AC20, H2AC21, H2AC6, H2AZ2-DT, H2BC11, H2BC15, H2BC17, H2BC21, H2BC3, H2BC4, H2BC5, H3-3A, H3-3B, H3C10, H3C12, H3C5P, H3C9P, H3P41, H3P9, H4C12, H4C16, H4C2, H4C3, H4C4, H4C5,
H4C8, H6PD, HAAO, HACD1, HACD2, HACE1, HACL1, HACL2, HADH, HADHA, HADHB, HAGH, HAGLR, HAL, HAMP, HAPLN1, HAPLN2, HAPSTR1, HAR1B, HAS2, HASPIN, HAT1, HAUS2, HAUS3, HAUS4,
HAUS5, HAUS5-DT, HAUS6, HAUS7, HAUS8, HAVCR1, HAX1, HBEGF, HBP1, HBQ1, HBS1L, HBZP1, HCAR3, HCCAT5, HCG15, HCG20, HCG25, HCG27, HCG9, HCLS1, HCN3, HCP5, HCST, HDAC1, HDAC10,
HDAC11, HDAC2, HDAC4, HDAC4-AS1, HDAC5, HDAC6, HDAC7, HDAC8, HDDC2, HDDC3, HDGF, HDGFL2, HDHD2, HDHD3, HDIP1, HDLBP, HEATR1, HEATR5A, HEATR5A-DT, HEBP1, HEBP2, HECTD1, HECTD3, HECTD4, HECW2-AS1,
HEG1, HELB, HELZ, HELZ2, HEMGN, HEMK2, HEPACAM2, HEPH, HERC1, HERC3, HERC5, HERPUD1, HERPUD2, HERPUD2-AS1, HES1, HES2, HES4, HES6, HEXA, HEXA-AS1, HEXB, HEXD, HEXIM1, HEXIM2, HEXIM2-AS2,
HEY1, HEYL, HFE, HGD, HGFAC, HGS, HGSNAT, HHAT, HHATL, HHEX, HIBADH, HIBCH, HIC1, HIC2, HID1, HIF1AN, HIGD2A, HIGD2B, HIKESHI, HIKESHIP2, HILPDA, HILPDA-AS1, HINFP, HINT1, HINT2,
HINT3, HIP1, HIP1R, HIPK1, HIPK2, HIPK3, HIRA, HIRIP3, HISLA, HIST1H3B, HIVEP1, HJV, HK1, HK2, HK2-DT, HLA-DMA, HLF, HLTF, HM13, HMBOX1, HMBS, HMCES, HMG20B, HMGA1, HMGA2,
HMGB1, HMGB1P50, HMGB2, HMGB3P29, HMGCL, HMGCR, HMGCS1, HMGCS2, HMGN2, HMGN3, HMGN3-AS1, HMGN4, HMGXB3, HMGXB4, HMMR, HMOX1, HMOX2, HMX3, HNF1A, HNF1A-AS1, HNF4A, HNF4A-AS1, HNF4G, HNMT, HNRNPA1,
HNRNPA2B1, HNRNPA3, HNRNPAB, HNRNPC, HNRNPD, HNRNPDL, HNRNPF, HNRNPH3, HNRNPK, HNRNPL, HNRNPLL, HNRNPR, HNRNPU, HNRNPUL1, HOGA1, HOMER1, HOMER2, HOMEZ, HOOK2, HOXA13, HOXA4, HOXA5, HOXA9, HOXB3, HOXB5,
HOXC10, HOXC6, HOXC9, HOXD1, HP, HPCAL1, HPD, HPF1, HPN, HPR, HPS4, HPS5, HPX, HR, HRAS, HRC, HRCT1, HRG, HRGP1, HRH3, HROB, HS3ST2, HS3ST3B1, HS3ST5, HS6ST1,
HSBP1L1, HSD11B1L, HSD17B1-AS1, HSD17B11, HSD17B12, HSD17B14, HSD17B2, HSD17B3-AS1, HSD17B4, HSD17B6, HSD17B7, HSD17B8, HSD3B7, HSD52, HSF1, HSF2BP, HSF4, HSP90AA1, HSP90AB1, HSP90B1, HSP90B2P, HSPA13, HSPA4L, HSPA6, HSPA8,
HSPA9, HSPB1, HSPB7, HSPB9, HSPBAP1, HSPBP1, HSPD1, HSPE1, HSPE1-MOB4, HSPH1, HTD2, HTR1A, HTR3E, HTR5A, HTR7P1, HTRA2, HTT, HUS1, HVCN1, HYAL2, HYAL4, HYCC2, HYI, HYI-AS1, HYOU1,
HYPK, IAH1, IARS1, IARS2, IBA57, IBA57-DT, IBTK, ICAM1, ICAM2, ICAM3, ICAM4, ICE1, ICMT-DT, ID1, ID2, ID2-AS1, ID3, IDH1, IDH1-AS1, IDH2, IDH3B, IDH3G, IDI1, IDUA, IER2,
IER3, IER3IP1, IER5, IER5L, IFFO1, IFI16, IFI27, IFI35, IFI6, IFIH1, IFIT3, IFITM2, IFNA2, IFNAR1, IFNGR1, IFNL4P1, IFNLR1, IFRD1, IFRD2, IFT122, IFT140, IFT20, IFT22, IFT38, IFT43,
IFT46, IFT54, IFT56, IFTAP, IGDCC3, IGDCC4, IGF1, IGF1R, IGF2BP1, IGF2BP2, IGF2BP2-AS1, IGF2BP3, IGF2R, IGFALS, IGFBP1, IGFBP2, IGFBP4, IGFL2, IGFL2-AS1, IGFLR1, IGHMBP2, IGKC, IGLV1-44, IGLV1-51, IGLV10-54,
IGLV6-57, IGLV9-49, IGSF23, IGSF9, IK, IKBKB-DT, IKBKE, IKBKG, IKZF2, IKZF3, IKZF4, IKZF5, IL10RB, IL11RA, IL12A, IL13RA1, IL15RA, IL17RB, IL17RC, IL17RD, IL18R1, IL1B, IL1R1, IL1R2, IL1RAP,
IL1RN, IL23A, IL27RA, IL32, IL34, IL40, IL4R, IL5, IL6, IL6R, IL6ST, IL6ST-DT, IL9RP4, ILF3, ILF3-DT, ILK, ILRUN, ILRUN-AS1, IMMP1L, IMMT, IMPA1, IMPA2, IMPDH1, IMPDH2, IMPG1,
INAVA, INCA1, INF2, ING1, ING5, INHA, INHBC, INHBE, INKA1, INKA2, INKA2-AS1, INO80, INO80B, INO80B-WBP1, INO80C, INO80E, INPP1, INPP4A, INPP5A, INPP5B, INPP5D, INPP5F, INPP5K, INSIG2, INSR,
INSYN1, INTS1, INTS10, INTS11, INTS12, INTS14, INTS2, INTS4, INTS5, INTS6, INTS6-AS1, INTS7, INTS9, INTU, IP6K1, IP6K2, IPO11, IPO13, IPO4, IPO5, IPO7, IPO8, IPPK, IQANK1, IQCB1,
IQCE, IQCH, IQCH-AS1, IQCK, IQCN, IQGAP1, IQGAP2, IQSEC1, IQSEC3, IQUB, IRAG1-AS1, IREB2, IRF2, IRF2-DT, IRF2BP2, IRF2BPL, IRF3, IRF9, IRGQ, IRS1, IRX6, ISCU, ISG15, ISG20, ISG20L2,
ISLR2, ISM2, ISOC2, IST1, ISY1, ITFG1, ITFG2, ITFG2-AS1, ITGA2, ITGA2B, ITGA3, ITGA4, ITGA5, ITGA6, ITGA7, ITGA9, ITGA9-AS1, ITGAE, ITGAL, ITGAV, ITGAX, ITGB1, ITGB1-DT, ITGB1BP1, ITGB1BP2,
ITGB2, ITGB4, ITGB5, ITGB7, ITGB8, ITIH1, ITIH2, ITIH3, ITIH4, ITPA, ITPK1, ITPKA, ITPR1, ITPR1-DT, ITPR2, ITSN1, IVD, IWS1, IZUMO4, JADE1, JADE2, JAG1, JAGN1, JAK1, JAK2,
JAKMIP1, JAML, JARID2, JDP2, JMJD4, JMJD6, JMY, JOSD1, JPH2, JPT1, JPX, JRK, JRKL, JTB, JTB-DT, JUNB, JUND, JUP, KAAG1, KALRN, KANK1, KANK1-AS1, KANK2, KANK3, KANK4,
KANSL1, KANSL1-AS1, KANSL1L, KANSL3, KARS1, KASH5, KAT14, KAT2A, KAT2B, KAT5, KAT6A, KAT6B, KAT8, KATNA1, KATNBL1, KATNIP, KAZALD1, KAZN, KBTBD11-OT1, KBTBD2, KBTBD4, KBTBD6, KBTBD6-DT, KBTBD8, KCNAB2,
KCNB1, KCNC1, KCNC4-DT, KCNF1, KCNH2, KCNH3, KCNH6, KCNIP2, KCNIP3, KCNJ11, KCNK12, KCNK13, KCNK5, KCNQ2, KCNS2, KCP, KCTD10, KCTD14, KCTD15, KCTD18, KCTD19, KCTD20, KCTD21-AS1, KCTD3, KCTD5,
KCTD6, KCTD7, KCTD9, KDELR1, KDELR2, KDF1, KDM1A, KDM2A, KDM2B, KDM3A, KDM3B, KDM4B, KDM4C, KDM5A, KDM5B, KDM5D, KDM6B, KDM7A, KDM7A-DT, KDM8, KDSR, KDSR-DT, KEAP1, KGD4, KHDC4,
KHDRBS1, KHDRBS3, KHK, KHNYN, KIAA0232, KIAA0319, KIAA0319L, KIAA0825, KIAA1143, KIAA1217, KIAA1328, KIAA1586, KIAA1614, KIAA1671, KIAA1671-AS1, KIF12, KIF13B, KIF15, KIF16B, KIF17, KIF18A, KIF1B, KIF1C, KIF20A, KIF21B,
KIF22, KIF2A, KIF2C, KIF3B, KIF4A, KIF6, KIF7, KIFAP3, KIFC1, KIFC2, KIFC3, KIN, KIRREL2, KIZ, KLB, KLC1, KLC2, KLC4, KLF10, KLF11, KLF15, KLF16, KLF5, KLF6, KLHDC1,
KLHDC10, KLHDC2, KLHDC3, KLHDC4, KLHDC7A, KLHDC8A, KLHDC8B, KLHL10, KLHL12, KLHL17, KLHL2, KLHL20, KLHL21, KLHL22, KLHL24, KLHL27, KLHL28, KLHL3, KLHL32, KLHL41, KLHL42, KLHL5, KLHL7, KLHL8, KLK13,
KLLN, KLRG1, KLRK1-AS1, KMO, KMT2C, KMT2E, KMT5A, KMT5B, KNG1, KNL1, KNOP1, KNSTRN, KPNA3, KPNA5, KPNA6, KPNA7, KPNB1, KPNB1-DT, KPTN, KRABD2, KRABD3, KRABD4, KRAS, KREMEN1, KRI1,
KRIT1, KRR1, KRT10, KRT10-AS1, KRT18, KRT18P55, KRT18P64, KRT18P67, KRT7, KRT7-AS, KRT77, KRT8, KRTAP3-1, KRTAP5-7, KRTCAP2, KRTCAP3, KRTDAP, KSR1, KYAT1, KYAT3, KYNU, L3MBTL1, LACC1, LACTB, LACTB2,
LACTB2-AS1, LAD1, LAMB2, LAMC1, LAMC3, LAMP1, LAMP2, LAMP3, LAMTOR2, LAMTOR3, LAMTOR4, LAMTOR5, LAMTOR5-AS1, LANCL1, LAPTM4A, LAPTM4B, LARGE2, LARP1, LARP4, LARP4B, LARP4B-DT, LARS1, LARS2, LAS1L, LASP1,
LATS1, LATS2, LBP, LBR, LBX2, LBX2-AS1, LCA5L, LCAT, LCDR, LCIIAR, LCK, LCLAT1, LCMT2, LCN10, LCN15, LCN2, LCN6, LCTL, LDAH, LDB1, LDHA, LDHD, LDLR, LDLRAD2, LDLRAD4,
LDLRAP1, LEAP2, LEMD1, LEMD2, LEMD3, LENG9, LETM1, LETM2, LETMD1, LFNG, LGALS1, LGALS2, LGALS3, LGALS3BP, LGALS7, LGALS8, LGALS9, LGALSL, LGI4, LGMN, LGR4, LGR5, LGR6, LHFPL5, LHX6,
LHX9, LIAT1, LIF-AS2, LIFR, LIFR-AS1, LIG3, LIG4, LILRA2, LIM2, LIMA1, LIMD1, LIMD2, LIME1, LIMK2, LIMS1, LIN28B, LIN28B-AS1, LIN37, LIN54, LIN7B, LIN7C, LINC-PINT, LINC00112, LINC00114, LINC00216,
LINC00222, LINC00240, LINC00242, LINC00254, LINC00261, LINC00310, LINC00365, LINC00466, LINC00479, LINC00485, LINC00494, LINC00528, LINC00543, LINC00574, LINC00609, LINC00620, LINC00635, LINC00652, LINC00654, LINC00656, LINC00662, LINC00665, LINC00668, LINC00680, LINC00690,
LINC00838, LINC00853, LINC00857, LINC00863, LINC00869, LINC00870, LINC00880, LINC00886, LINC00907, LINC00929, LINC00933, LINC00957, LINC00958, LINC00964, LINC01011, LINC01038, LINC01101, LINC01116, LINC01124, LINC01128, LINC01134, LINC01140, LINC01143, LINC01144, LINC01149,
LINC01227, LINC01270, LINC01271, LINC01273, LINC01275, LINC01276, LINC01285, LINC01287, LINC01291, LINC01293, LINC01300, LINC01305, LINC01399, LINC01409, LINC01410, LINC01426, LINC01431, LINC01433, LINC01460, LINC01465, LINC01484, LINC01485, LINC01502, LINC01511, LINC01537,
LINC01547, LINC01549, LINC01558, LINC01565, LINC01586, LINC01600, LINC01607, LINC01609, LINC01619, LINC01623, LINC01635, LINC01639, LINC01679, LINC01730, LINC01732, LINC01767, LINC01770, LINC01775, LINC01806, LINC01820, LINC01829, LINC01831, LINC01833, LINC01843, LINC01844,
LINC01864, LINC01909, LINC01929, LINC01962, LINC01988, LINC01990, LINC02015, LINC02028, LINC02029, LINC02052, LINC02068, LINC02093, LINC02097, LINC02139, LINC02166, LINC02168, LINC02243, LINC02251, LINC02259, LINC02275, LINC02280, LINC02288, LINC02324, LINC02331, LINC02351,
LINC02352, LINC02356, LINC02363, LINC02366, LINC02391, LINC02410, LINC02418, LINC02453, LINC02454, LINC02458, LINC02475, LINC02481, LINC02482, LINC02522, LINC02532, LINC02537, LINC02542, LINC02547, LINC02569, LINC02577, LINC02593, LINC02608, LINC02614, LINC02615, LINC02709,
LINC02733, LINC02739, LINC02747, LINC02754, LINC02772, LINC02777, LINC02826, LINC02851, LINC02863, LINC02880, LINC02889, LINC02897, LINC02900, LINC02944, LINC02950, LINC02958, LINC02961, LINC02965, LINC02971, LINC02983, LINC02985, LINC02987, LINC03009, LINC03011, LINC03013,
LINC03064, LINC03065, LINC03066, LINC03099, LINC03100, LINC03143, LINC03146, LINC03235, LINGO1-AS1, LINS1, LIPC, LIPE, LIPT1, LITAFD, LITATS1, LIX1L-AS1, LL0XNC01-250H12.3, LLGL1, LLGL2, LLPH, LMAN1, LMAN1L, LMAN2, LMBR1, LMBRD1,
LMCD1, LMF2, LMNA, LMNB2, LMNTD2, LMO2, LMO4, LMO7, LMTK1, LMTK2, LMTK3, LMX1B, LMX1B-DT, LNC-LBCS, LNC-RHL1, LNCATV, LNCMB1, LNCTAM34A, LNP1, LNPEP, LOC100128079, LOC100128362, LOC100128770, LOC100130587, LOC100130612,
LOC100131496, LOC100287792, LOC100288637, LOC100420020, LOC100420879, LOC100421259, LOC100422188, LOC100505942, LOC100505985, LOC100506235, LOC100506405, LOC100507250, LOC100631243, LOC100652758, LOC100652967, LOC100996437, LOC101927344, LOC101927572, LOC101927608, LOC101927702, LOC101927822, LOC101927993, LOC101928450, LOC101928525, LOC101928565,
LOC101928881, LOC101928894, LOC101929408, LOC101929566, LOC101929609, LOC101929657, LOC101929698, LOC102723834, LOC102724023, LOC102724087, LOC102724220, LOC102724594, LOC102724877, LOC105369167, LOC105369728, LOC105369908, LOC105370532, LOC105370777, LOC105371062, LOC105371083, LOC105371240, LOC105371430, LOC105371773, LOC105371824, LOC105372295,
LOC105372705, LOC105372710, LOC105372738, LOC105372988, LOC105372990, LOC105373888, LOC105373974, LOC105374308, LOC105374629, LOC105375070, LOC105375743, LOC105376944, LOC105377203, LOC105377261, LOC105377329, LOC105379327, LOC107984643, LOC107984807, LOC107984851, LOC107984948, LOC107986277, LOC107986400, LOC112267969, LOC124900179, LOC124900193,
LOC124900228, LOC124900275, LOC124900311, LOC124900322, LOC124900324, LOC124900339, LOC124900372, LOC124900380, LOC124900399, LOC124900414, LOC124900430, LOC124900460, LOC124900469, LOC124900476, LOC124901355, LOC124901405, LOC124902108, LOC124902280, LOC124902333, LOC124902453, LOC124902629, LOC124902769, LOC124902860, LOC124903031, LOC124903387,
LOC124903567, LOC124903619, LOC124903629, LOC124903667, LOC124903931, LOC124904039, LOC124904048, LOC124904072, LOC124904154, LOC124904242, LOC124904411, LOC124904478, LOC124904542, LOC124904613, LOC124904642, LOC124904686, LOC124904695, LOC124904890, LOC124904917, LOC124905013, LOC124905068, LOC124905119, LOC124905134, LOC124906194, LOC124906348,
LOC124906712, LOC124909425, LOC127814295, LOC158434, LOC283683, LOC284788, LOC284798, LOC388282, LOC400627, LOC441239, LOC642474, LOC644169, LOC729732, LOC730098, LOC730668, LOC780529, LOC93429, LOH12CR2, LONP1, LONP2, LONRF3, LOX, LOXL3, LOXL4, LPAR6,
LPCAT3, LPCAT4, LPGAT1, LPGAT1-AS1, LPIN1, LPIN2, LPIN3, LPXN, LRAT, LRBA, LRCH3, LRFN4, LRG1, LRIF1, LRIG1, LRIG2, LRIG2-DT, LRIG3, LRIG3-DT, LRMDA, LRP10, LRP12, LRP2BP, LRP3, LRP4,
LRP6, LRPPRC, LRRC1, LRRC23, LRRC27, LRRC28, LRRC3-DT, LRRC36, LRRC37A3, LRRC37A5P, LRRC37B, LRRC40, LRRC41, LRRC45, LRRC46, LRRC47, LRRC49, LRRC51, LRRC56, LRRC57, LRRC59, LRRC61, LRRC71, LRRC75B, LRRC8A,
LRRC8C, LRRC8C-DT, LRRC8D, LRRC8E, LRRC9, LRRD1, LRRFIP1, LRRFIP2, LRSAM1, LRWD1, LSAMP, LSG1, LSM1, LSM11, LSM12, LSM14B, LSM2, LSM2P1, LSM4, LSM5, LSM7, LSM8, LSP1P4, LSR, LSS,
LTAP1, LTB4R2, LTBP1, LTBP3, LTBP4, LTBR, LTO1, LUC7L, LUC7L2, LUC7L3, LUCAT1, LURAP1L, LUZP1, LY6G5C, LY6S-AS1, LYAR, LYL1, LYNX1, LYPD4, LYPLA2, LYPLAL1, LYPLAL1-DT, LYRM1, LYSET, LYSMD1,
LYSMD3, LYSMD4, LYZ, LZIC, LZTR1, LZTS3, M6PR, MAB21L3, MAB21L4, MACF1, MACROH2A1, MAD1L1, MAD2L1, MAD2L1BP, MAD2L2, MADCAM1, MAEA, MAF, MAF1, MAFA, MAFF, MAFG, MAFK, MAG, MAGEA12,
MAGI1, MAGI1-IT1, MAGI2, MAGI2-AS3, MAGIX, MAGOH, MAGOH-DT, MAGOHB, MAGT1, MAHAC, MAIP1, MAJIN, MAK16, MALAT1, MALSU1, MALT1, MAML1, MAML2, MAML3, MAN1A2, MAN1B1, MAN1B1-DT, MAN2A2, MAN2C1, MANBA
